Curated Gene Ontology annotations of one organism
Evidence codes: IDA direct assay; ISS sequence or structural similarity

prophage integrase activity (molecular function, GO:0008979)
- 33 (Integrase): enables, IDA PMID:8226625

ribonucleoside-triphosphate reductase (thioredoxin) activity (molecular function, GO:0008998)
- 50 (Putative adenosylcobalamin-dependent ribonucleoside-triphosphate reductase): enables, IDA PMID:18248423

thymidylate synthase (FAD) activity (molecular function, GO:0050797)
- 48 (Probable flavin-dependent thymidylate synthase): enables, ISS

provirus excision (biological process, GO:0032359)
- XIS (Excisionase): involved in, IDA PMID:10652095

Organism: Fromanvirus L5
